microRNA set: GGGUGAG
Species: Gallus gallus
Database: miEAA, miRBase Seed family mature

microRNAs (1):
- gga-miR-1790
